Organism: Gallus gallus
Source: Gene Ontology annotations
Aspect: molecular function
Evidence codes: IBA biological aspect of ancestor; IEA electronic annotation; ISS sequence or structural similarity

Genes annotated directly (2):
- RBM24 (RNA binding motif protein 24): enables, ISS
- UNK (unk zinc finger): enables, IBA; IEA

GO term: mRNA CDS binding
Binding to an mRNA molecule coding sequence (CDS).
Identifier: GO:1990715
Synonyms: mRNA coding region binding; mRNA coding sequence binding
Parent terms: is a mRNA binding
